Organism: Homo sapiens
Source: DSigDB
Evidence: approved drug, PubChem bioassay activity

Targets (1):
- DRD3 (dopamine receptor D3): IC50 1.929 uM

Compound: amifostine
